Drd1a
Mus musculus, miEAA, miRTarBase mature

microRNAs (3):
mmu-miR-19b-3p mmu-miR-24-3p mmu-miR-301b-3p
